Phenotype: presynaptic active zone
Species: Drosophila melanogaster
Database: FlyBase phenotype annotations (phenotypic class, or the anatomical structure affected)

Genes whose perturbation gives this phenotype (30):
- rl (rolled): rl<Sem> PMID:26398944
- IKKbeta (I-kappaB kinase beta): IKKβ<CR> (third instar larval stage) PMID:30344041
- S6kII (Ribosomal protein S6 kinase II): S6kII<ign-Δ58-1> PMID:26398944; S6kII<D1> PMID:26398944
- Fife (fife): Fife<ex1027> PMID:23197698
- mGluR (metabotropic Glutamate Receptor): mGluR<112b> PMID:18280750
- Syp (Syncrip): Syp<e00286> (third instar larval stage) PMID:25171887
- KaiR1D (Kainate-type ionotropic glutamate receptor subunit 1D): KaiR1D<f03502> (larval stage) PMID:28658618
- imd (immune deficiency): imd<NP1182> (third instar larval stage) PMID:30344041
- Nrx-1 (Neurexin 1): Nrx-1<273> (increased number) PMID:23136438; Nrx-1<273> (third instar larval stage) PMID:27838296; Nrx-1<d08766> (third instar larval stage) PMID:29079805
- Rab3 (Rab3): Rab3<rup> (larval stage) PMID:38086519; Rab3<rup> (larval stage) PMID:40166812
- cpx (complexin): cpx<SH1> PMID:17873870
- Syx4 (Syntaxin 4): Syx4<73> (third instar larval stage) PMID:27223326
- Atg1 (Autophagy-related 1): Atg1<3> (larval stage) PMID:19144852; Atg1<00305> (decreased number, larval stage) PMID:40156832
- EndoB (Endophilin B): EndoB<4> (increased number, pupal stage) PMID:34933093
- Megf8 (Multiple EGF like domains 8): Megf8<HSC> (increased number, larval stage) PMID:35944997
- PI31 (Proteasome inhibitor 31 kDa): PI31<KO> (cell autonomous, larval stage, somatic clone) PMID:31327739; PI31<KO> (larval stage) PMID:31327739
- TER94 (Transitional endoplasmic reticulum 94): TER94<P134L.sfGFP> (adult stage, decreased number) PMID:33479240
- Nlg1 (Neuroligin 1): Nlg1<Δ46> (third instar larval stage) PMID:27838296
- Cln7 (Cln7): Cln7<84D> (third instar larval stage) PMID:31666534; Cln7<36H> (third instar larval stage) PMID:31666534
- Lrp4 (LDL receptor related protein 4): Lrp4<dalek> (adult stage) PMID:28606304
- Dys (Dystrophin): Dys<GE20705> PMID:16399704; Dys<E6> PMID:16399704
- Tak1 (TGF-beta activated kinase 1): Tak1<2> PMID:30344041
- Act57B (Actin 57B): Act57B<E84K> (third instar larval stage) PMID:25066865
- Nlg2 (Neuroligin 2): Nlg2<CL2> (increased number) PMID:23136438; Nlg2<CL5> (increased number) PMID:33651992; Nlg2<CL5> PMID:33651992
- TBPH (TAR DNA-binding protein-43 homolog): TBPH<Δ23> (third instar larval stage) PMID:28625517
- Mettl3 (Methyltransferase like 3): Mettl3<null> (third instar larval stage) PMID:27919077
- cac (cacophony): cac<J> (somatic clone) PMID:25811491; cac<F> (somatic clone) PMID:25811491
- Fmr1 (Fragile X messenger ribonucleoprotein 1): Fmr1<Δ50M> PMID:18280750
- CG42795 (uncharacterized protein): blobby<null> (decreased number, larval stage) PMID:39747038
- EndoA (Endophilin A): EndoA<Δ4> PMID:16546084
